Organism: Homo sapiens
Source: Gene Ontology annotations
Aspect: cellular component
Evidence codes: IDA direct assay

Genes annotated directly (1):
- ABCA12 (ATP binding cassette subfamily A member 12): located in, IDA PMID:17927575

GO term: epidermal lamellar body membrane
The lipid bilayer surrounding an epidermal lamellar body, a specialized secretory organelle found in keratinocytes and involved in the formation of an impermeable, lipid-containing membrane that serves as a water barrier and is required for correct skin barrier function.
Identifier: GO:0097234
Parent terms: is a lamellar body membrane; part of epidermal lamellar body
